NAT1
Homo sapiens, miEAA, miRTarBase mature

microRNAs (2):
hsa-miR-25-3p, hsa-miR-26b-5p
